p2ry11
Homo sapiens, Harmonizome dataset GeneRIF Biological Term Annotations

purinergic receptor P2Y, G-protein coupled, 11. The product of this gene belongs to the family of G-protein coupled receptors. This family has several receptor subtypes with different pharmacological selectivity, which overlaps in some cases, for various adenosine and uridine nucleotides. This receptor is coupled to the stimulation of the phosphoinositide and adenylyl cyclase pathways and behaves as a selective purinoceptor. Naturally occuring read-through transcripts, resulting from intergenic splicing between this gene and an immediately upstream gene (PPAN, encoding peter pan homolog), have been found. The PPAN-P2RY11 read-through mRNA is ubiquitously expressed and encodes a fusion protein that shares identity with each individual gene product. [provided by RefSeq, Jul 2008] (NCBI Entrez Gene Database, 5032)

Set type: biological term
Association: gene-biological term associations from literature-supported statements describing functions of genes
Measurement: association by literature curation

Genes (4):
- CHKB (choline kinase beta)
- CPT1B (carnitine palmitoyltransferase 1B)
- P2RY11 (purinergic receptor P2Y11)
- TRA (T cell receptor alpha locus)
